PFOCR Pathways 2023
Organism: Homo sapiens
Source: Enrichr
Each entry lists genes read from a pathway figure of a published paper.

PLN, IL1B, MYD88, IL10, TLR4, MLN (PMC7795494 F2)
G6PD, RHEB, G6PDX, MYC, TSC2, TSC1, RICTOR, HIF1A (PMC3582714 F1)
CD4, MPI, TOLLIP, TIRAP, FADD, MAFK, CD14 (PMC3583171 F3)
SHH, IRS1, SMO, GLI2, GLI1 (PMC3583293 F7)
AR, SFRP2, SHH, SMO, MMP2, SFRP1, BMP7 (PMC3583581 F2)
ARC, MC4R, TRH, CRH, SIM1 (PMC3584306 F3)
DPH1, DPH2, DPH3, DPH5, EEF2 (PMC3585130 F1)
LAP3, DPH1, DPH2, NDE1, DPH5, DPH6, DPH7 (PMC3585130 F2)
LATS2, LATS1, FRMD6, MST1, ZYX, F2, AMOT, RUNX2 (PMC3585432 F1)
GSK3B, RHEB, BAD, PTEN, TSC2, TSC1, PDK1 (PMC3585436 F2)
SOCS3, TLR2, SOCS1, CDH1, TLR6, FOXP3 (PMC3094730 F2)
PCNA, SIN3A, SUV39H1, CDK2, TP53, ABL1, DHFR, MDM2 (PMC3251651 F4)
RNASEL, CD4, CD27, CCR7, IFNAR1, IFNAR2 (PMC3814821 F8)
SMAD3, SMAD2, EGF, CDH1, DSG2, MMP9, ETS1, EGFR (PMC3586749 F4)
SOCS3, IRAK1, FYN, RELB, IDO1 (PMC3409287 F3)
BAD, PTEN, MTOR, MDM2, PDK2 (PMC3587990 F2)
BAD, XIAP, BCL2, BAX, BID (PMC3587990 F3)
MTA1, HDAC1, EP400, BRCA1, SIRT1 (PMC3587991 F1)
STAG3, ATM, CHD4, HK1, SMC1A, HK2, SMC3 (PMC3587991 F2)
YY1, GSK3B, NAMPT, SIRT1, CLOCK (PMC3588029 F3)
ELF3, PTEN, TSC2, ULK1, TSC1, PDK1, MTOR, IGF1R (PMC3588076 F3)
PDGFRB, PTEN, BRAF, ARAF, IGF1R (PMC3588168 F1)
RELA, MMP2, LRP1, STAT3, MMP3 (PMC4306584 F7)
PC, SCD, G6PD, PCX, G6PDX, FAS, DLAT, CS (PMC3509892 F1)
ABCA1, NPC1L1, MTTP, APOA1, CD36, ABCG5, ACAT3, ACAT2 (PMC3589762 F2)
HDAC5, SMAD5, BMP2, SATB2, ATF4, RUNX2 (PMC3589914 F5)
MTRR, CBS, RFC1, MTHFR, MTR, TYMS (PMC2930664 F1)
RAD51, MRE11, ATM, BRCA1, BRCA2, RAD50 (PMC3590661 F1)
SRC, LPAR2, LPAR3, LPA, LPAR1 (PMC3591094 F8)
LYN, SYK, CD19, BTK, BLNK, GRB2 (PMC3591455 F5)
TBK1, IRF3, DDX41, IRF7, TRIM21 (PMC4012776 F1)
GSK3B, STAT3, IRF3, PTEN, LBR (PMC3594407 F8)
MAVS, TBK1, IRF3, TRIM25, TANK (PMC3594545 F2)
PCNA, POLN, RAD18, POLM, TSHR (PMC3594751 F7)
RET, KIT, PTEN, MET, BRAF, MTOR, EGFR (PMC3594951 F1)
MAVS, IRF3, TRADD, FADD, IRF7, TANK (PMC3595017 F1)
LEF1, RYK, GSK3B, APC, ROR2, DKK1, CDC42 (PMC3595301 F1)
PTEN, TSC2, PDK1, MTOR, PDK2 (PMC3596529 F1)
MAP2K4, MAP3K3, MAP2K3, MAPKAPK5, MAPKAPK2, CCM2, MAP2K6 (PMC1781062 F1)
RBL2, FST, SMAD7, SMAD6, NODAL, ACVR2B (PMC3597489 F4)
